FOXP3 21729870 CHIPSEQ TREG HUMAN
Homo sapiens, ChEA3, literature ChIP-seq library

Content: genes bound by the factor in one published ChIP-seq study

Putative targets (1314):
AAGAB, ABCB10, ABCB9, ABHD16A, ABLIM1, ACAD8, ACADSB, ACAP3, ACBD4, ACBD6, ACO2, ACOT13, ACP2, ACTL6A, ACTR3, ADA2, ADAM10, ADAM15, ADAR, ADAT2, ADPRS, AFF1, AFG2A, AFG2B, AGFG2,
AGO3, AHRR, AIDA, AIFM1, AIM2, AIMP1, AKAP13, AKAP8L, AKR1B1, AKT1S1, ALDH18A1, ALDH4A1, ALG10, ALG10B, ALG14, ALG2, ALG3, ALKBH3, ALKBH5, AMBRA1, AMN1, ANAPC13, ANAPC5, ANKMY2, ANKRD11,
ANKRD12, ANKRD13A, ANKZF1, ANO8, AP2S1, AP3B1, AP3S1, AP4B1, AP4E1, APOLD1, APRT, AQR, ARFGAP2, ARHGAP1, ARHGAP11A, ARHGAP11B, ARHGAP15, ARHGAP25, ARID1A, ARID1B, ARID3A, ARID5B, ARL2BP, ARL5B, ARL6IP1,
ARL6IP5, ARL6IP6, ARMC1, ARSK, ASB3, ASB7, ASCC2, ATAD2, ATAD3A, ATAD5, ATF6, ATF7, ATG12, ATG13, ATG16L2, ATG2A, ATG4C, ATG9A, ATL2, ATOSB, ATP13A1, ATP2B4, ATP5MC3, ATP5PF, ATP6V1E2,
ATP8A1, ATPAF2, ATPSCKMT, ATR, AURKA, AURKAIP1, BACH2, BAG6, BANP, BCCIP, BCL6, BCL9, BEND5, BICRAL, BIRC3, BLCAP, BLOC1S3, BLOC1S6, BLZF1, BMF, BMS1, BNIP1, BOD1L1, BORCS5, BPNT1,
BRF2, BSCL2, BUD13, BZW1, BZW2, C2CD5, CA11, CABLES2, CAMLG, CAPNS1, CAPRIN1, CAPS2, CARD8, CARF, CASKIN2, CASP8, CASP8AP2, CBLL1, CBY1, CCAR2, CCDC12, CCDC121, CCDC142, CCDC25, CCDC59,
CCDC77, CCDC9, CCNH, CCNT1, CCNYL1, CCPG1, CCRL2, CCT5, CCT8, CD164, CD320, CD96, CDC123, CDC45, CDIPT, CDK1, CDK12, CDK16, CDK5RAP3, CDK7, CDKAL1, CDKN1B, CDKN2C, CDON, CDYL,
CENPE, CENPM, CENPN, CENPP, CENPU, CEP120, CEP44, CEP57, CEP63, CES2, CGRRF1, CHAF1B, CHMP7, CHP1, CHRM5, CHURC1, CIAO2B, CIITA, CITED2, CKAP5, CLASP1, CLN3, CLNS1A, CLPB, CLPTM1,
CMTM3, CNBP, CNEP1R1, CNNM4, CNOT1, CNOT10, CNOT6, CNP, CNPY4, COG3, COG8, COLGALT1, COMMD1, COMMD6, COPB1, COPS2, COPS4, COPS5, COPS7B, COQ4, COQ5, CORT, COX16, COX6C, COX7A2L,
COXFA4, CPPED1, CPSF2, CPSF3, CPSF4, CRADD, CREM, CROCC, CRYZ, CSNK2A1, CSTF1, CSTF2T, CTDSP1, CUEDC2, CUL2, CUTA, CUX1, CWC22, CWC27, CWF19L1, CYB5D1, CYP20A1, DACT3, DAP3, DAXX,
DBF4B, DBP, DCAF10, DCAF11, DCAF16, DCDC1, DCLRE1A, DCLRE1B, DCP2, DCTN1, DCTN5, DCTN6, DCTPP1, DDX19A, DDX28, DDX39B, DDX41, DDX47, DDX54, DDX59, DEGS1, DENND4A, DERL1, DHPS, DHX16,
DHX29, DHX33, DHX38, DHX40, DHX8, DLEC1, DLST, DMAC2, DMAP1, DNAAF19, DNAJB12, DNAJC14, DNAJC16, DNAJC2, DNAJC24, DNAJC25-GNG10, DNAJC28, DNM2, DNMT1, DOCK8, DOHH, DPAGT1, DPCD, DPH1, DPP3,
DPP8, DPP9, DRAP1, DRG2, DSTYK, DTWD1, DUS2, DUSP10, DUSP11, DUSP23, DXO, DYNC2I1, DYNLRB1, E2F4, EARS2, ECE2, ECH1, ECHDC1, ECT2, EED, EEF1A1, EEF1D, EFCAB14, EFCAB7, EFTUD2,
EGR2, EIF1, EIF1AD, EIF2B3, EIF2B4, EIF2D, EIF2S3, EIF3B, EIF3F, EIF4EBP3, EIF5B, EIPR1, ELF1, ELMO1, ELMOD3, ELP2, EMC9, EMG1, ENY2, EPS15, ERCC5, ERLEC1, ESF1, ETV6, EWSR1,
EXD1, EXOC5, EXOSC5, EXOSC8, FAM107B, FAM13A, FAM43A, FAM53C, FAM76B, FAN1, FANCM, FARS2, FARSB, FASTKD2, FASTKD5, FBXL9P, FBXO33, FBXO8, FCHSD2, FCMR, FCSK, FDXACB1, FEM1B, FGF9, FGFBP3,
FITM2, FIZ1, FKBP10, FKBP14, FKBP3, FKBPL, FLCN, FLYWCH1, FNDC3B, FNTA, FOS, FOSL2, FOXA3, FOXN3, FOXP1, FOXP4, FRA10AC1, FRAT1, FRG1, FUS, FUZ, GABPA, GADD45B, GALC, GALE,
GALK2, GALM, GARS1, GATAD2B, GBA1, GCDH, GCLC, GCOM1, GEMIN5, GET3, GFM2, GHDC, GIMAP1, GIMAP5, GIN1, GINS3, GLI1, GLO1, GMFB, GNB2, GNE, GOLGA4, GORASP2, GOSR1, GOT1,
GPATCH2, GPN3, GPR171, GRB2, GSTCD, GTF2B, GTF2H4, GTF3C2, GTF3C3, GTF3C5, GTPBP3, H1-3, H2AX, H3-3B, H4C1, H4C2, H4C3, H4C4, H4C8, HARBI1, HASPIN, HAUS8, HBP1, HDAC2, HDAC5,
HDAC8, HDGF, HEATR1, HEATR5A, HECTD3, HELQ, HEMK1, HERC5, HEXIM2, HIF1AN, HJURP, HLA-F, HMGB2, HMGN4, HMGXB4, HNRNPA1L2, HNRNPA3, HNRNPUL1, HOOK1, HSP90AB1, HSPA13, HSPBAP1, HUS1, HYAL2, HYCC2,
IAH1, IARS2, ICE1, ICOS, IER2, IFT20, IFT52, IFT56, IGHMBP2, IKZF5, IL16, IL2RA, IL32, IL7R, ILF3, IMMP2L, IMP3, INO80, INO80C, INPP5D, INTS1, INTS10, INTS12, INTS4, INTS5,
IPO4, IQCE, IQCH, IRAG2, IRGQ, ITGB1BP1, ITGB3BP, ITPKB, ITPRIP, IVNS1ABP, JAK1, JAK3, JARID2, JMJD4, KANSL3, KAT14, KBTBD4, KBTBD6, KCNA2, KCNAB2, KCTD20, KCTD5, KDM3A, KDM4C, KDM5A,
KDM8, KGD4, KHDC4, KIAA0586, KIAA0753, KIAA1143, KIF14, KIF15, KIF2A, KIF9, KLC4, KLHL18, KLHL20, KNTC1, KPNA6, KRR1, KYAT1, LACTB, LAMTOR2, LAMTOR5, LARP1, LARP7, LAS1L, LAX1, LCP2,
LENG8, LGALS8, LIMS1, LINS1, LMAN2, LMAN2L, LNPEP, LNX2, LONP2, LRATD2, LRFN3, LRPPRC, LRRC1, LRRC41, LRRC47, LRRC8A, LRSAM1, LSG1, LSM5, LSM6, LSP1, LTA4H, LTC4S, LY9, LYRM4,
LYSMD1, MAD2L2, MADD, MAF1, MAGOHB, MAP3K7, MAPK14, MARS1, MAST4, MBD5, MBLAC2, MBTD1, MBTPS2, MCEE, MCM3, MCM3AP, MCM4, MCOLN1, MDC1, MDH1, MDH1B, MDM2, MED18, MED22, MED23,
MEF2B, MEI1, METTL15, METTL21A, METTL9, MFAP3L, MGRN1, MGST3, MIA3, MIEF2, MITD1, MKKS, MKRN2, MKS1, MLEC, MLLT6, MLST8, MNAT1, MNT, MOB3C, MREG, MRPL1, MRPL11, MRPL16, MRPL17,
MRPL19, MRPL2, MRPL21, MRPL24, MRPL28, MRPL3, MRPL39, MRPL40, MRPL44, MRPL46, MRPL48, MRPS11, MRPS12, MRPS15, MRPS18C, MRPS23, MRPS30, MRPS31, MRTFA, MST1, MTA2, MTBP, MTERF3, MTF2, MTIF3,
MTMR9, MTO1, MTOR, MTREX, MTRF1, MUC3A, MXI1, MYCBP2, MYL12A, MZT1, N4BP3, NAA38, NAB1, NBAS, NCAPG, NDC1, NDST2, NDUFA5, NDUFA9, NDUFAF1, NDUFB1, NDUFB3, NDUFB6, NDUFC2, NDUFS3,
NDUFS4, NDUFS7, NECAP1, NECTIN3, NEDD9, NEU1, NFE2L1, NFKBIZ, NFYC, NHLRC2, NHLRC3, NIF3L1, NIP7, NKAP, NKIRAS1, NLRP1, NME1-NME2, NME7, NOCT, NOL12, NOL8, NOLC1, NOP10, NOP16, NOSIP,
NPHP4, NR1H2, NR1H3, NR3C2, NR4A2, NR6A1, NSA2, NSL1, NSUN4, NTNG2, NUCKS1, NUDCD1, NUDT21, NUDT5, NUDT6, NUF2, NUFIP2, NUMA1, NUP107, NUP205, NUP43, NUP54, NUP58, NUP85, NVL,
NXT2, OAS2, OASL, OGA, OGFOD1, OGFOD2, OPA1, ORC4, OSGEPL1, OSTC, OTUB2, OXR1, P3H4, PAFAH1B3, PAFAH2, PAIP2B, PAK1IP1, PALB2, PALD1, PARK7, PAXBP1, PCBP1, PCBP2, PCCB, PCDH9,
PCMTD2, PCNP, PCNX3, PCSK5, PCYOX1L, PDCD5, PDE6D, PDE8A, PDK2, PDXDC1, PEMT, PER2, PES1, PEX11B, PEX12, PEX13, PEX14, PEX16, PEX3, PEX5, PFDN4, PFKM, PFN1, PGAP1, PGD,
PHB2, PHF11, PHF23, PHF5A, PHRF1, PIGG, PIGL, PIGM, PIH1D2, PIK3IP1, PIK3R3, PIKFYVE, PIN4, PIP4K2B, PITPNB, PKNOX1, PLEKHA8, PLEKHB2, PLEKHH3, PLK1, PMS2P3, PMVK, PNN, PNO1, PNPLA6,
PNPO, PNPT1, POC1A, POC1B, POFUT3, POLD3, POLDIP3, POLE, POLE3, POLG, POLL, POLQ, POLR1A, POLR1B, POLR1C, POLR1D, POLR1G, POLR2A, POLR2B, POLR2E, POLR2L, POLR3G, POMT1, POR, POT1,
PPIP5K2, PPOX, PPP1R11, PPP1R37, PPP1R9B, PPP2R5B, PPP3CB, PPP3R1, PPP6C, PPP6R1, PQBP1, PRAF2, PRCC, PRCP, PRDM1, PRDM10, PRDM2, PRDM4, PREPL, PRKAR1A, PRKCE, PRKCI, PRKDC, PRKRIP1, PRMT1,
PRPF18, PRPF40A, PRR11, PRRT3, PRUNE1, PSENEN, PSIP1, PSMA1, PSMC1, PSMC2, PSMC3, PSMD1, PSMD3, PSMD9, PSMF1, PTCD1, PTCD3, PTCH1, PTDSS1, PTDSS2, PTEN, PTER, PTGES2, PTMA, PTPN22,
PUM3, PUS10, PUSL1, PWWP2A, PXK, PYHIN1, PYM1, QRICH1, QSOX1, RAB2B, RAB33B, RAB39B, RAD17, RAD54L, RAD9B, RAF1, RANBP9, RANGAP1, RAP2A, RAP2B, RARS1, RBAK, RBBP5, RBBP6, RBM15B,
RBM22, RBM27, RBM28, RBMS2, RBSN, RETSAT, REXO4, RFC3, RFFL, RFWD3, RFX3, RFXANK, RHBDD3, RHOQ, RHOT1, RIOK2, RMND1, RMND5A, RNASEK, RNF114, RNF121, RNF123, RNF187, RNFT2, RNPS1,
RO60, ROCK1P1, RPIA, RPL12, RPL15, RPL18, RPL21, RPL22, RPL24, RPL26, RPL29, RPL3, RPL32, RPL34, RPL37, RPL38, RPL7A, RPLP0, RPN2, RPP14, RPRD2, RPS12, RPS14, RPS15A, RPS19,
RPS2, RPS20, RPS26, RPS4Y1, RPS7, RPTOR, RRM1, RRP15, RSF1, RSPH14, RSRC1, RSRC2, RTEL1, RTKN2, RTTN, RUVBL1, RWDD1, S100PBP, SACM1L, SAMD3, SAMSN1, SAR1B, SART3, SASS6, SBDS,
SC5D, SCAMP1, SCNM1, SCO1, SCP2, SDAD1, SDHAF3, SEC13, SEC61B, SECISBP2L, SELENOW, SELL, SENP1, SERPINH1, SETD4, SF3A3, SF3B4, SFXN5, SGMS1, SH2D1A, SHARPIN, SIDT2, SKA2, SKIC3, SLC10A7,
SLC25A23, SLC25A3, SLC25A51, SLC2A3, SLC35B1, SLC35E2B, SLC39A11, SLC39A3, SLC39A6, SLC3A2, SLC9A1, SLFN12L, SMARCA2, SMARCAD1, SMARCD2, SMC3, SMG7, SMYD5, SNAP47, SNRNP27, SNRPA1, SNRPB, SNRPB2, SNRPC, SNRPD3,
SNRPE, SNX16, SNX17, SNX18, SNX5, SP2, SPATA17, SPATA24, SPHK2, SPTLC1, SREK1IP1, SRFBP1, SRGN, SRI, SRP19, SRP54, SRPK2, SRRM1, SSBP1, SSBP2, ST3GAL5, STAM, STARD10, STAT2, STIP1,
STK35, STOML2, STRADA, STRIP1, STX16, STX18, SUB1, SUCLG1, SUFU, SUMF1, SUPT4H1, SUPT7L, SUPV3L1, SURF6, SUSD6, SYMPK, SYNGAP1, SYPL1, SYT7, SYTL1, SYVN1, TACC3, TACO1, TADA1, TADA3,
TAF15, TAF3, TAF5L, TAF6, TAF9, TAGLN2, TAOK3, TARBP2, TARDBP, TARS1, TARS2, TATDN3, TBC1D1, TBC1D14, TBC1D17, TBC1D19, TBCC, TBCK, TBL1X, TBL1XR1, TBP, TCHP, TCP10L, TCP11L2, TDP1,
TDP2, TERF1, TEX2, THAP11, THEM4, THUMPD1, THYN1, TIGD5, TIMM17B, TIMM22, TIMM9, TJP3, TM2D1, TM9SF2, TMCO1, TMED1, TMED2, TMEM101, TMEM115, TMEM123, TMEM128, TMEM129, TMEM134, TMEM140, TMEM167A,
TMEM170B, TMEM184C, TMEM205, TMEM208, TMEM219, TMEM25, TMEM41A, TMEM50B, TMEM68, TMEM69, TMEM71, TMEM91, TMEM94, TMF1, TMTC3, TMX4, TNFAIP1, TNFRSF10B, TNFRSF14, TNFRSF1A, TNPO1, TNPO2, TNPO3, TOX4, TPK1,
TPP2, TPRA1, TPRKB, TRABD, TRAF3IP3, TRAF4, TRAF7, TRAPPC6A, TRAPPC6B, TRAPPC9, TRDMT1, TRIM23, TRIM35, TRIM44, TRIM5, TRIP4, TRMT1, TRMT13, TRNAU1AP, TRPC4AP, TRUB2, TSC22D4, TSEN54, TSFM, TSHZ1,
TSLIG3B, TSN, TSNAX, TSPAN4, TSR2, TTC14, TTC21A, TTC31, TTC32, TTLL3, TUBA4A, TUT1, TUT7, TXNDC17, TXNDC9, TXNIP, TXNL4B, TYW3, U2SURP, UBA1, UBA6, UBB, UBC, UBE2B, UBE2F,
UBE2I, UBFD1, UBOX5, UBP1, UBXN1, UCHL3, UCHL5, UFD1, UFM1, UFSP2, ULK4, UMODL1, UPRT, UQCRC2, UQCRH, URB2, UROD, UROS, USE1, USP1, USP12, USP15, USP3, USP30, USP36,
USP39, USP44, USP48, UTP18, UTP3, VASP, VIRMA, VPS13C, VPS13D, VPS29, VPS33A, VPS33B, VPS72, VPS8, WASF2, WASHC2A, WDFY1, WDR11, WDR24, WDR31, WDR36, WDR43, WDR5, WDR81, WDR83,
WIPF1, WNT2B, WWOX, XAB2, XKRX, XRCC4, YIPF1, YIPF2, YIPF3, YIPF4, YJU2, YY1AP1, ZBTB11, ZBTB26, ZBTB4, ZBTB40, ZBTB41, ZBTB45, ZBTB5, ZBTB7B, ZC3H12D, ZC3H7B, ZDHHC2, ZDHHC6, ZDHHC8,
ZFAND3, ZFP1, ZFPM1, ZFYVE26, ZKSCAN4, ZMIZ1, ZNF101, ZNF165, ZNF174, ZNF383, ZNF408, ZNF416, ZNF426, ZNF461, ZNF524, ZNF562, ZNF569, ZNF573, ZNF575, ZNF576, ZNF579, ZNF581, ZNF582, ZNF596, ZNF613,
ZNF644, ZNF646, ZNF668, ZNF687, ZNF692, ZNF700, ZNF701, ZNF747, ZNF770, ZNF875, ZNHIT3, ZRANB2, ZSCAN32, ZW10
